Organism: Homo sapiens
Source: TransmiR v3, ChIP-seq

Level 1: binding at a predicted promoter (5):
hsa-mir-12136 hsa-mir-4485 hsa-mir-4793 hsa-mir-1302-10 hsa-mir-7-3

Level 2: binding at a promoter supported by high-throughput data (2):
hsa-mir-2909, hsa-mir-6859-3

Transcription factor: PLSCR1 (phospholipid scramblase 1)
